Organism: Danio rerio
Source: Gene Ontology annotations
Aspect: molecular function
Evidence codes: IBA biological aspect of ancestor; IEA electronic annotation

Genes annotated directly (1):
- tmsb (thymosin, beta): enables, IEA; IBA

Genes annotated directly: enables, IBA (4):
abitram cisha pfn4 twf2b

Genes annotated directly: enables, IEA (4):
- cobl (cordon-bleu WH2 repeat protein)
- cobll1a (cordon-bleu WH2 repeat protein like 1a)
- cobll1b (cordon-bleu WH2 repeat protein like 1b)
- tmsb2 (thymosin beta 2)

GO term: actin monomer binding
Binding to monomeric actin, also known as G-actin.
Identifier: GO:0003785
Synonyms: G actin binding
Parent terms: is a actin binding
